microRNA set: negative regulation of canonical Wnt signaling pathway involved in controlling type B pancreatic cell proliferation (GO:2000080)
Species: Homo sapiens
Database: miEAA, GO Annotations indirect mature

microRNAs (28):
- hsa-miR-4667-5p
- hsa-miR-4700-5p
- hsa-miR-3150a-3p
- hsa-miR-6852-5p
- hsa-miR-6825-5p
- hsa-miR-10b-5p
- hsa-miR-3175
- hsa-miR-27a-5p
- hsa-miR-335-5p
- hsa-miR-27a-3p
- hsa-miR-146b-5p
- hsa-miR-6763-5p
- hsa-miR-10a-5p
- hsa-miR-1260b
- hsa-miR-1343-5p
- hsa-miR-206
- hsa-miR-7153-5p
- hsa-miR-582-3p
- hsa-miR-744-5p
- hsa-miR-4292
- hsa-miR-328-3p
- hsa-miR-127-3p
- hsa-miR-6878-5p
- hsa-miR-6791-5p
- hsa-miR-8089
- hsa-miR-939-5p
- hsa-miR-146a-5p
- hsa-miR-504-5p
